metanephric mesenchymal cell differentiation
Rattus norvegicus, Gene Ontology annotations

The process in which relatively unspecialized cells acquire specialized structural and/or functional features that characterize the mesenchymal cells of the metanephros as it progresses from its formation to the mature state.

Identifier: GO:0072162
Parent terms: is a mesenchymal cell differentiation involved in kidney development; part of metanephric mesenchyme development
Aspect: biological process
Evidence codes: IEA electronic annotation; ISO sequence orthology; ISS sequence or structural similarity

Genes annotated directly (3):
- Osr1 (odd-skipped related transcription factor 1): involved in, ISS; ISO
- Pax2 (paired box 2): involved in, ISO
- Tcf21 (transcription factor 21): involved in, ISS; IEA; ISO
